Organism: Homo sapiens
Source: Probes & Drugs

Targets (5):
- HTR2A (5-hydroxytryptamine receptor 2A): biochemical pActivity 6.95
- ADRA2C (adrenoceptor alpha 2C): biochemical pActivity 6.09
- HTR2C (5-hydroxytryptamine receptor 2C): biochemical pActivity 6.85
- ADRA2B (adrenoceptor alpha 2B): biochemical pActivity 6.09
- ADRA2A (adrenoceptor alpha 2A): biochemical pActivity 6.09

Compound: PD183261
